Set: anosmia
Species: Homo sapiens
Database: Harmonizome dataset HPO Gene-Disease Associations
Description: An inability to perceive odors. This is a general term describing inability to smell arising in any part of the process of smelling from absorption of odorants into the nasal mucous overlying the olfactory epithelium, diffusion to the cilia, binding to olfactory receptor sites, generation of action potentials in olfactory neurons, and perception of a smell. (Human Phenotype Ontology, HP_0000458)
Link: http://compbio.charite.de/hpoweb/showterm?id=HP:0000458
Set type: phenotype
Association: gene-phenotype associations by mapping disease genes to disease phenotypes
Measurement: association by data aggregation

Genes (22):
ANOS1 ARSL ATP13A2 CHD7 DNAI1 FEZF1 FGF8 FGFR1 GNRH1 KISS1 KISS1R MFN2 NSMF PHYH PROK2 PROKR2 SCN9A SEMA3E SHH SOX10 TAC3 WDR11
